# HDAC8

Organism: Homo sapiens
Source: miEAA, miRTarBase mature

microRNAs (4):
hsa-miR-216b-5p, hsa-miR-218-5p, hsa-miR-449a, hsa-miR-455-3p
